Relations of Homo sapiens BFAR in curated interaction databases, through Pathway Commons

BFAR interacts with ALDH9A1 (BioGRID) [PMID 32614325]; ATP5IF1 (BioGRID) [PMID 32614325]; BCAP31 (BioGRID) [PMID 14502241]; BCL2 (BioGRID/HPRD) [PMID 10716992]; BCL2L1 (BioGRID) [PMID 10716992]; CASP10 (BioGRID/HPRD) [PMID 10716992]; CASP8 (BioGRID/HPRD) [PMID 10716992]; EIF2AK3 (BioGRID) [PMID 32614325]; HIP1 (BioGRID) [PMID 14502241]; IFT57 (BioGRID) [PMID 14502241]; NDUFS2 (BioGRID) [PMID 32614325]; NGFR (BioGRID) [PMID 22566094]; PHYKPL (BioGRID) [PMID 33961781]; SERGEF (BioGRID) [PMID 33961781]; TMBIM6 (BioGRID) [PMID 21068390]; TMED1 (BioGRID) [PMID 32614325]; TYMS (BioGRID) [PMID 32614325]; UBC (BioGRID) [PMID 21068390]; UBE2D1 (IntAct/BioGRID) [PMID 19549727]; UBE2D2 (IntAct/BioGRID) [PMID 19549727, 21068390]; UBE2D3 (IntAct/BioGRID) [PMID 19549727, 21068390]; UBE2D4 (IntAct/BioGRID) [PMID 19549727]; UBE2G2 (BioGRID) [PMID 21068390]; UBE2K (IntAct/BioGRID) [PMID 19549727, 32296183, 32814053]; UBE2N (IntAct/BioGRID) [PMID 19549727].
BFAR interacts with UBE2U (IntAct/BioGRID) [PMID 19690564]; UBE2W (IntAct/BioGRID) [PMID 19549727]; UNK (BioGRID) [PMID 25737280]; VAMP7 (BioGRID) [PMID 32614325].
BFAR is in a complex with BCL2 (CORUM) [PMID 10716992]; CASP8 (CORUM) [PMID 10716992].